Organism: Homo sapiens
Source: Probes & Drugs

Targets (11):
- TACR2 (tachykinin receptor 2): biochemical pActivity 5.92
- CHRM1 (cholinergic receptor muscarinic 1): biochemical pActivity 5.14
- KCNH2 (potassium voltage-gated channel subfamily H member 2): cellular pActivity 5.08
- SLC6A4 (solute carrier family 6 member 4): biochemical pActivity 5.96
- BACE1 (beta-secretase 1): inhibitor; biochemical pActivity 8.57; cellular pActivity 8.29
- CYP1A2 (cytochrome P450 family 1 subfamily A member 2): biochemical pActivity 4.83
- ADORA1 (adenosine A1 receptor): biochemical pActivity 5.13
- CYP2D6 (cytochrome P450 family 2 subfamily D member 6 (gene/pseudogene)): biochemical pActivity 6.1
- BACE2 (beta-secretase 2): inhibitor; biochemical pActivity 6.71; cellular pActivity 6.51
- CHRM2 (cholinergic receptor muscarinic 2): biochemical pActivity 5.09
- CYP2C19 (cytochrome P450 family 2 subfamily C member 19): biochemical pActivity 4.71

Compound: JNJ-67569762
